# positive regulation of isotype switching to IgG isotypes

Organism: Mus musculus
Source: Gene Ontology annotations
Aspect: biological process
Evidence codes: IDA direct assay; IGI genetic interaction; IMP mutant phenotype

Any process that activates or increases the frequency, rate or extent of isotype switching to IgG isotypes.

Genes annotated directly (13):
- Atad5 (ATPase family, AAA domain containing 5): acts upstream of or within, IMP PMID:25404367
- Cd28 (CD28 antigen): acts upstream of or within, IMP PMID:7688139
- Cd40 (CD40 antigen): acts upstream of or within, IDA PMID:12882831
- Ifng (interferon gamma): acts upstream of or within, IDA PMID:12882831
- Il2 (interleukin 2): acts upstream of or within, IMP PMID:1830926
- Il4 (interleukin 4): acts upstream of or within, IDA PMID:12882831; IDA (positively regulates isotype switching to IgG isotypes) PMID:14988498
- Mlh1 (mutL homolog 1): involved in, IMP (occurs in spleen; occurs in B cell) PMID:10430621
- Msh2 (mutS homolog 2): involved in, IMP (occurs in spleen; occurs in B cell) PMID:10430621
- Pagr1a (PAXIP1 associated glutamate rich protein 1A): involved in, IMP PMID:26744420
- Paxip1 (PAX interacting (with transcription-activation domain) protein 1): involved in, IMP PMID:26744420
- Pms2 (PMS1 homolog2, mismatch repair system component): involved in, IGI with Mlh1 (occurs in spleen; occurs in B cell) PMID:10430621; IMP (occurs in spleen; occurs in B cell) PMID:10430621
- Ptprc (protein tyrosine phosphatase receptor type C): acts upstream of or within, IMP PMID:9015183
- Tbx21 (T-box 21): acts upstream of or within, IMP PMID:12882831

Identifier: GO:0048304
Synonyms: positive regulation of class switch recombination to IgG isotypes; positive regulation of class switching to IgG isotypes; positive regulation of isotype switch recombination to IgG isotypes; up regulation of isotype switching to IgG isotypes; up-regulation of isotype switching to IgG isotypes; upregulation of isotype switching to IgG isotypes
Parent terms: is a positive regulation of isotype switching; is a regulation of isotype switching to IgG isotypes
Regulates: positively regulates isotype switching to IgG isotypes
